Organism: Homo sapiens
Source: ChEA3 tissue library, all tissues
Content: genes co-expressed with the factor in samples of this tissue

Co-expressed genes (300):
ZNF506, TSPAN10, RGPD5, ZNF583, POMK, TRUB2, MPV17L, TBC1D30, ZBTB8B, SLC7A14, PLCE1, ORC4, ORC6, ZNF483, ZNF675, RP5-1000K24.2, CATSPERG, TRA2A, MARCHF6, MCF2L2, FER1L5, TCF23, PDE6A, ZNF280D, LRIG2,
TMEM236, SMAD2, STRN3, AP006285.1, AP006285.2, ASPA, ZNF726, SLC22A25, SAG, DISP2, HCAR1, ASB3, ZNF674, FAM221A, ZNF793, ZNF99, CRX, ZNF891, AC129778.2, AP4S1, ZNF766, HELB, HECW1, CEACAM22P, ZNF850,
OLA1P3, SMYD4, TOR1AIP2, CDKL5, XPNPEP3, MRPL42, EIF4E, RP11-460G11.2, NOS1, RO60, LRRC57, METTL2A, ZNF382, ADGRD2, WNK3, ZNF486, CCDC150, ZNF556, PTBP2, RP11-455G16.1, POLN, LCLAT1, MED17, ZNF774, ZNF8,
MMS22L, AC156455.2, ZNF557, LCOR, ZNF431, ZNF737, TMEM213, ZNF91, GJC1, RP11-307A17.2, LRP2BP, P2RX5-TAX1BP3, ZNF670-ZNF695, ZNF460, ZNF442, ZKSCAN3, TMEM209, ZNF2, RPS6KA5, RP11-153M7.3, AP002962.1, RP11-177B4.1, C2orf81, CA5A, HTN1,
CDH8, LHFPL5, CABP4, GABPB2, TRIM73, OR7D2, KCNV1, WSB1, GRAMD4P3, ZNF791, MGA, PABPC1P11, THUMPD1, ZNF529, FBXO48, GTF2H2, ZNF70, NUGGC, PCDHA4, PAFAH1B2, C4orf36, EFCAB3, RPS3AP24, ZNF121, OCLN,
ABCB5, FAM153CP, RSPH3, YWHAQP5, INO80D, ACOXL, HAP1, TSLIG3C, ERCC4, ZNF714, RP11-74M13.4, AP005901.1, ZNF814, SLC35E3, ZBTB8A, ZNF519, CYB5R5, ASB18, WTIP, MAPK1IP1L, TMEM33, RDH13, PCDHA9, DDHD1, ZNF451,
ADRA1A, CCDC122, PKD1L2, C2orf92, NCMAP, ZNF667, FFAR4, ZNF124, RP1-34L19.1, USHBP1, WDPCP, ZNF329, ZNF285, LINC02210, BCL10, GSTO2, CHST12, PIAS2, PDE12, THAP5, SPATA6L, CCDC169, ZCWPW2, AMN1, TMEM41B,
SAR1B, INPP5B, MEIOC, TRAPPC2, CFAP97D1, LDHAL6CP, BRWD1, ZNF554, MORC4, OPHN1, PRSS27, RP11-217O12.1, CACUL1, RP11-113D6.10, RP1-217P22.2, WNT9B, PPP5D1P, FBXO27, PER2, SLC30A2, METTL2B, SLC14A2, GAN, PCDHB1, FTO,
ZNF843, CCDC38, TLK1, LIN7C, OTUD6A, FOXL2NB, AKR1B15, INTU, FAM227A, PDS5B, ZNF835, ZNF713, LYPD5, PPP1CB, PPM1K, FAAP24, SPATA21, TIGD1, EIF3EP2, PAAF1, PKD2L2, CEP112, AC012454.4, ZNF527, HDIP1,
GVQW1, MBD5, CRPPA, FAM228B, RP11-566K19.12, CHRM5, BMS1P1, FER, KCTD19, PARGP1, NOTO, PKNOX1, USP8, NXNL2, ZNF789, ZNF570, LLPH, C6orf141, RPAP2, GOSR1, MYEF2, LYSMD1, CBX5, CTB-167G5.6, SCG3,
UBXN2A, ZNF626, HINFP, TMEM266, ODF2L, TULP4, IZUMO2, PACRGL, NEK5, RP4-635E18.9, LYRM7, TIAL1, KCNG4, RP11-515E23.1, CMB9-22P13.1, CFAP69, ZNF568, BCLAF1, UBN2, SCAI, MDM4, ATP1A4, RP11-124L9.1, INGX, KLHL28,
LRRTM4, ARHGAP28, SEC14L6, AC005176.2, C2CD4A, CSNK1A1, PDXDC2P, TCTN1, N4BP2L2, ARRDC3, RP11-21G15.1, RP11-386I23.1, MTPAP, NOL9, ACOT11, SLC13A4, AGO3, KLHL7, DAPK2, TCTN2, PEX1, GUSBP2, DCUN1D4, PROSER3, DNAH10OS

Transcription factor: ZNF543 (zinc finger protein 543)
